Organism: Homo sapiens
Source: miEAA, Cellular miRNAome Highly expressed mature

microRNAs (11):
hsa-let-7a-5p, hsa-let-7f-5p, hsa-miR-100-5p, hsa-miR-10b-5p, hsa-miR-125b-5p, hsa-miR-143-3p, hsa-miR-199a-3p, hsa-miR-21-5p, hsa-miR-22-3p, hsa-miR-26a-5p, hsa-miR-27a-3p

microRNA set: Highly expressed in Synovial cell
